Organism: Xenopus laevis
Source: Alliance of Genome Resources disease annotations
Evidence codes: IEA electronic annotation

Associated genes (4):
- ppfia3.S (protein tyrosine phosphatase, receptor type, f polypeptide (PTPRF), interacting protein (liprin), alpha 3 S homeolog): implicated via orthology, IEA based on PPFIA3 (Hsa)
- ppp2r5c.L (protein phosphatase 2 regulatory subunit B', gamma L homeolog): implicated via orthology, IEA based on PPP2R5C (Hsa)
- ppfia3.L (protein tyrosine phosphatase, receptor type, f polypeptide (PTPRF), interacting protein (liprin), alpha 3 L homeolog): implicated via orthology, IEA based on PPFIA3 (Hsa)
- ppp2r5c.S (protein phosphatase 2 regulatory subunit B', gamma S homeolog): implicated via orthology, IEA based on PPP2R5C (Hsa)

Further genes annotated to more specific terms (221):
gria1.L bptf.S gatad2b.L supt16h.S smarcd1.S setd5.L fbxo11.L cacna1c.L ctnnb1.L rac1.L u2af2.S arid1b.S tbl1xr1.S h3-3b.S myt1l.L pum1.L ahdc1.S epb41l1.L lman2l.S dlg4.S atp2b1.L atxn7l3.L dhx30.L setd1a.L zmynd11.L
supt16h.L zbtb18.L tlk2.S ctnnb1.S fbxw7.L chd4.S pip5k1c.S cul3.L mbd5.L dyrk1a.2.L ints6.S gatad2b.S kdm2b.S smarca4.S psmc5.S pacs1.L mbd5.S pip5k1c.L cacng2.L adnp.S pum1.S dlg4.L srrm2.L u2af2.L grin2b.L
kdm2b.L nus1.L cltc.L lrrc7.L setd2.L zbtb18.S epb41l1.S camk2a.S syngap1.S cic.S cacna1c.S kat6a.L yy1.S rab11b.2.L med13.L kcnq5.S arid1a.L zbtb42.S smarca4.L eef1a2.S eef1a2.L smarcd1.L ints6.L tbl1xr1.L pura.L
rnf2.S gnb1.S mark2.L sox11.L kansl1.S rnf2.L smarcc2.S trip12.S trio.L kif1a.S setbp1.L grin1.S atxn7l3.S kmt5b.S bptf.L tanc2.S dyrk1a.S ap2m1.S kat6a.S sin3a.L kif1a.L chd3.S fbxo11.S chd3.L fem1b.L
kdm4b.L nus1.S tra2b.L rab11b.L mark2.S tnpo2.L ubr5.L smarce1.L rfx7.S klhl20.S setd2.S arid1a.S ppp2r1a.S srsf1.L srrm2.S stag1.S setd1a.S taf4.S znf292.S grin1.L psmc3.L cltc.S tlk2.L stag1.L hnrnpc.S
dhx9.L dpp6.S chd1.S hnrnpc.L atp2b1.S kmt2b.L naa15.S kansl1.L gnb1.L myt1l.S rab11b.2.S ywhaz.L smarce1.S cic.L ppp2r1a.L smarcb1.L frmd5.L ahdc1.L camk2b.L sin3a.S klhl20.L sox11.S set.S mef2c.L dhx30.S
nfe2l2.L ap2m1.L nfe2l2.S ctcf.S tnpo2.S zmynd11.S lrrc7.S zbtb42.L dip2b.S deaf1.L psmc3.S chd4.L rfx7.L set.L h3-3b.L rab11b.S tra2b.S auts2.S kmt2b.S smarcc2.L kmt5b.L mef2c.S unc13a.L dpf2.L taf4.L
sox4.L bicra.S camk2g.L dyrk1a.L dhx9.S champ1.S fem1b.S znf292.L arid2.L med13.S ctcf.L ubr5.S cul3.S yy1.L cert1.S bicra.L ywhaz.S frmd5.S setbp1.S chd1.L arid1b.L unc13a.S cdh15.L fbxw7.S trip12.L
syngap1.L cert1.L cacng2.S hivep2.L gria1.S dpp6.L srsf1.S cdh15.S kcnq5.L setd5.S smarcb1.S tanc2.L dip2b.L dpf2.S adnp.L sox4.S lman2l.L camk2b.S arid2.S camk2g.S psmc5.L

Disease: autosomal dominant intellectual developmental disorder
A intellectual disability characterized by an autosomal dominant inheritance pattern.
Identifier: DOID:0060307
Synonyms: autosomal dominant intellectual disability; autosomal dominant mental retardation; autosomal dominant non-syndromic intellectual disability; autosomal dominant non-syndromic mental retardation
Parent terms: is a autosomal dominant disease; is a intellectual disability
Child terms with annotated genes: Koolen de Vries syndrome (2); Bryant-Li-Bhoj neurodevelopmental syndrome (2); developmental delay, dysmorphic facies, and brain anomalies (2); autosomal dominant intellectual developmental disorder 57 (2); autosomal dominant intellectual developmental disorder 58 (2); autosomal dominant intellectual developmental disorder 59 (2); autosomal dominant intellectual developmental disorder 61 (2); autosomal dominant intellectual developmental disorder 62 (2); autosomal dominant intellectual developmental disorder 63 with macrocephaly (1); autosomal dominant intellectual developmental disorder 64 (2); autosomal dominant intellectual developmental disorder 65 (1); autosomal dominant intellectual developmental disorder 66 (2); autosomal dominant intellectual developmental disorder 67 (2); autosomal dominant intellectual developmental disorder 68 (2); autosomal dominant intellectual developmental disorder 69 (2); autosomal dominant intellectual developmental disorder 70 (2); autosomal dominant intellectual developmental disorder 71 with behavioral abnormalities (2); autosomal dominant intellectual developmental disorder 72 (2); autosomal dominant intellectual developmental disorder 73 (2); autosomal dominant intellectual developmental disorder 74 (2); autosomal dominant intellectual developmental disorder 75 (2); autosomal dominant intellectual developmental disorder type FRA12A (2); autosomal dominant intellectual developmental disorder 60 with seizures (2); intellectual developmental disorder with dysmorphic facies and behavioral abnormalities (2); neurodevelopmental disorder with or without autism or seizures (2); neurodevelopmental disorder with speech delay, movement abnormalities, and seizures (2); intellectual developmental disorder with seizures and dysmorphic facies (2); autosomal dominant intellectual developmental disorder 1 (2); autosomal dominant intellectual developmental disorder 3 (2); autosomal dominant intellectual developmental disorder 5 (2); autosomal dominant intellectual developmental disorder 6 (1); autosomal dominant intellectual developmental disorder 7 (3); autosomal dominant neurodevelopmental disorder with or without hyperkinetic movements and seizures (2); NESCAV syndrome (2); autosomal dominant intellectual developmental disorder 10 (2); autosomal dominant intellectual developmental disorder 11 (2); Schuurs-Hoeijmakers syndrome (1); GAND syndrome (2); autosomal dominant intellectual developmental disorder 19 (2); neurodevelopmental disorder with hypotonia, stereotypic hand movements, and impaired language (2); autosomal dominant intellectual developmental disorder 21 (2); autosomal dominant intellectual developmental disorder 22 (4); autosomal dominant intellectual developmental disorder 23 (2); Vulto-van Silfout-de Vries syndrome (1); Xia-Gibbs syndrome (2); autosomal dominant intellectual developmental disorder 26 (1); Coffin-Siris syndrome 9 (2); Helsmoortel-Van Der Aa syndrome (2); autosomal dominant intellectual developmental disorder 29 (2); autosomal dominant intellectual developmental disorder 30 (2); autosomal dominant intellectual developmental disorder 31 (1); Arboleda-Tham syndrome (2); autosomal dominant intellectual developmental disorder 33 (2); autosomal dominant intellectual developmental disorder 34 (2); autosomal dominant intellectual developmental disorder 36 (2); autosomal dominant intellectual developmental disorder 38 (2); autosomal dominant intellectual developmental disorder 39 (2); neurodevelopmental disorder with hypotonia, impaired language, and dysmorphic features (1); autosomal dominant intellectual developmental disorder 41 (2); autosomal dominant intellectual developmental disorder 42 (2)
